Relations of Homo sapiens HAND1 in MSigDB transcription factor motif sets, through Pathway Commons

HAND1 controls expression of ABLIM1; ACAD11; ACKR1; ACTG2; ADAM11; ADCY6; AGR3; ALPK2; AMMECR1L; ANGPTL6; ANK1; ANKRD17; ARHGAP6; ARMCX1; ASH1L; ATP6V1G3; ATXN1; BAMBI; BBS12; BCL11A; BEST2; BHLHE40; BMPR2; BTBD3; C10orf71.
HAND1 controls expression of C12orf50; C1orf122; C22orf31; C2CD2L; C7; CALD1; CALM1; CBFA2T2; CDC42EP3; CDH10; CDK2; CDK2AP1; CELF3; CEP44; CLC; CLVS1; CNTLN; COL12A1; COL27A1; COMMD1; CPLANE1; CREB3L2; CREB5; CTDSPL2; CTNNA3.
HAND1 controls expression of CXXC5; DACT1; DCDC1; DCHS2; DCX; DDIT4L; DLC1; DLX5; DMBT1; DMD; DMTN; DPYSL2; DUSP5; DVL3; EBF2; ECHDC2; EDN1; EIF4G1; ELAVL2; ELAVL4; ELK4; ELMO1; ELP4; EMID1; EML4.
HAND1 controls expression of ENDOU; EP300; EPHB6; EYA1; FAM241A; FAM91A1; FBXL14; FBXL19; FBXO8; FBXW4; FER1L6-AS1; FERD3L; FZD1; GDF7; GGT6; GLRA1; GNL3LP1; GOLGA7; GPR173; GPR19; GPR37L1; GRHL3; GRIN2D; GSK3B; HAS2.
HAND1 controls expression of HOXA6; HOXB13; HOXB6; HOXC6; HRH3; HSD11B1; HYPK; IL11RA; IL1RAPL1; IMMP1L; ITGA1; ITGB1BP2; JPH1; KANSL3; KDM3B; KLF5; KLHL10; KTN1; LAPTM4A; LBHD1; LCP2; LEMD1; LGI1; LHX1; LINC01465.
HAND1 controls expression of LIX1; LIX1L; LMO2; LMO3; LMO4; LONRF3; LPL; LRMDA; LRRTM4; LY86; MAB21L2; MAMDC2; MAPK3; MBNL1; MECOM; MEF2C; MMP14; MRPS18B; MRTFA; MTF2; MUCL3; MUSK; MYH4; MYH6; MYL1.
HAND1 controls expression of MYT1; NCDN; NDUFA1; NEUROD6; NEUROG2; NFATC2; NGEF; NKAIN3; NKX2-3; NOG; NR2F2; NRG1; NRK; NSG2; NT5C3B; NUB1; NUBP2; NYX; ODAPH; OFCC1; OGDHL; PAK1IP1; PAN2; PCF11; PDZD9.
HAND1 controls expression of PELO; PHF3; PHYHIP; PI16; PIANP; PLP2; PMEL; POLA1; POU2F1; PPP1R10; PPP2R2C; PPP6R3; PRKCH; PTCHD1; PTK6; PTMS; PURA; PURG; PWWP2B; RAB10; RAB6A; RAG2; RBM33; RBMS3; RCOR2.
HAND1 controls expression of RIT2; RNF112; RNF113A; RNF25; RPS6KL1; RRP36; RSPO2; RTN2; RUNX1T1; RWDD1; S100A10; SAG; SBSPON; SELL; SEPTIN4; SERTAD4; SLC12A8; SLC15A2; SLC25A12; SLC38A11; SLIT3; SLN; SNCA; SNHG29; SOX5.
HAND1 controls expression of SPOP; ST13P4; STAG1; STAT5B; STAU1; STC1; STK36; STMN1; STX18; SUPT4H1; SYT14P1; SYT16; TAF10; TAL2; TAT; TC2N; TENM1; TENT5A; TFDP2; TGFBR1; TMCC1; TMEM132E-DT; TMEM204; TMPO; TNKS1BP1.
HAND1 controls expression of TPGS1; TSHZ2; UBA5; UBE2D3; UBE2E1; USP49; USP51; UTS2; VGF; VIP; VWA5B1; VWF; WDR5B; WNT2B; WNT8B; WNT9A; WRN; XCR1; XKRX; YRDC; ZBTB18; ZDHHC1; ZFHX3; ZFP36L1; ZNF462.
HAND1 controls expression of ZSWIM8.
HAND1 has its expression controlled by ATF1; ATF3; FOXO4; LEF1; NFIL3.